acetyl-CoA metabolic process
Candida tropicalis MYA-3404, Gene Ontology annotations

The chemical reactions and pathways involving acetyl-CoA, a derivative of coenzyme A in which the sulfhydryl group is acetylated; it is a metabolite derived from several pathways (e.g. glycolysis, fatty acid oxidation, amino-acid catabolism) and is further metabolized by the tricarboxylic acid cycle. It is a key intermediate in lipid and terpenoid biosynthesis.

Identifier: GO:0006084
Synonyms: acetyl coenzyme A metabolic process; acetyl coenzyme A metabolism; acetyl-CoA metabolism
Parent terms: is a acyl-CoA metabolic process
Child terms with annotated genes: acetyl-CoA biosynthetic process (2); isopentenyl diphosphate biosynthetic process, mevalonate pathway (1)
Aspect: biological process
Evidence codes: IEA electronic annotation

Genes annotated directly (2):
- ACH1 (acetyl-CoA hydrolase): acts upstream of or within, IEA
- CAT2 (carnitine O-acetyltransferase): acts upstream of or within, IEA

Further genes annotated to more specific terms (3):
ACS1, ACS2, MVD
